Organism: Homo sapiens
Source: Harmonizome dataset GDSC Cell Line Gene Expression Profiles
Set type: cell line
Association: gene-cell line associations by differential expression of gene across cell lines
Measurement: gene expression by microarray

High expression (249):
TGM5, MTO1, MAN2A2, LILRA1, DHX15, CSN1S1, CD101, OPN3, MS4A6A, CCR6, LPAR4, GGT5, LILRB4, MYO1F, LST1, ATP8B4, CNR2, NLRP3, BAZ2B, RPS6KA1, EPB41L3, GAPVD1, GMIP, S100A12, LPAR6,
CYTH4, FRY, ZDHHC14, FKBP15, SLC10A2, ITGAL, FRAT1, LMNB1, GRPEL1, AFF1, CISH, ACP3, ZFR, RNF41, PTPN3, ZBTB44, TLR2, CD33, LILRA2, ECPAS, TAOK3, CFD, RNASE6, LY86, VENTX,
TOR1A, LMO2, FLT3, PRMT7, MMP9, ADGRE2, CCR2, SRP72, ZNF473, N4BP2L1, NCF4, ZSCAN32, CARD8, ADGRL3, ATP11A, PIM1, APAF1, CFP, CNTRL, COMMD8, TBXAS1, FCN1, ITGAM, PCGF3, RASSF2,
GPX1, UBE2W, SAMHD1, TNF, TYROBP, CARD9, TBC1D13, KCNN2, FGL2, MAN2B1, PTAFR, LAIR1, TSPOAP1, HAL, RNF130, FUT7, NOD2, IGF1, MED13L, BIN2, IRF8, NUP54, CLEC5A, EMILIN2, APOC2,
LRPAP1, CD180, INTS8, PTPN6, PPA2, PHIP, UPK3A, EVI2B, CSF1R, RNASE3, RAB8A, OLIG2, NKG7, MANBA, HPD, CCNC, MMP25, CCR1, DOK2, AIF1, IL10RA, LPXN, UBQLN2, PDS5A, HCK,
ADPGK, GAB2, LAT2, RASSF1, P2RY2, HSD17B11, GPR35, MAU2, CEBPA, ARHGAP45, TAF5L, KAT6B, PCF11, SLC15A2, RUNX1, FES, KLF13, ASGR2, SIGLEC6, FBXW2, GPR183, TRIM13, MS4A4A, IL2RA, RNF144A,
GOLGA8B, UBR2, ZFP36L2, GNA15, ELF2, NSMAF, RREB1, TRPM4, IPCEF1, AZU1, CX3CR1, IRAK3, LILRB1, SAMSN1, PITPNC1, PTPN2, HLX, PRTN3, LILRP2, ANKRD27, IKBKB, GMFG, BHLHE40, ZNF350, RNASE2,
S100A8, FCGR2C, AIMP1, ABRAXAS2, CD1C, CDC40, DENND3, PHF10, TFEC, MGA, ZNF516, H2BC3, SOX1, NFATC1, MFSD1, VPS13B, AKR7A2, ARHGEF3, CCL2, ADCY7, FRYL, SLC6A5, ATG13, ZNF573, ST8SIA4,
CST7, F13A1, CD1D, USP3, ATF6B, MS4A3, FUT4, GFI1, CDK19, PBX2, BNIP2, PARP8, PARL, PLAC8, MBD4, TIPARP, IRF5, DRC8, RGS19, CYBB, FCGR1A, EAF2, NAAA, NFE2, APOBR,
RPL35, HTR7, CD1A, ITGB2, DPEP2, ZNF222, ZNF274, IQGAP2, MVB12B, LILRA6, IGFLR1, UTP3, KDM4C, INPP5D, ITGA4, OMG, TLR1, CUL5, FCGR2A, GLUL, SNX3, BPI, LYPLA1, MPO

Low expression (319):
CD2AP, KRT8P12, PARD3, ZNF232, PSEN2, ARHGAP5, NKX3-1, IRS1, MICAL3, SNX24, SPRR1B, TNFRSF25, CDC14B, IGF2BP2, SYNE2, PPM1H, ELOVL6, OAZ3, SGPP1, OAT, SH3BGR, ARHGAP32, RAPGEF5, NEB, CDH6,
ACP6, TES, CBL, SLC39A1, DRC3, CEACAM1, AKAP5, PXN, CD24, ANGPTL2, LAMP3, BLVRA, MAGED1, LAMA5, RAB15, PLCD1, HRH1, PLCXD1, IPPK, LAMB1, TPD52L2, BIN1, TMEM106C, SEC61B, NEDD4L,
VAPB, MID1, MREG, DNAH17, YKT6, OTUB2, ZNF512B, MOG, PRKD1, ARMCX5, SNX19, FGF18, ZNF264, KLHL9, IFIT5, KRT18, ASAP2, PCDH17, ANGPT4, LGMN, OVOL2, CARMIL1, PITX1, GRIK2, TRAF3IP2,
MPI, HDHD3, ABCA5, FNBP1L, SPRY4, SNTB2, ZNF407, ITPR3, GPR37, BCL9, ZNF112, SLC4A4, ZNF669, CCNJL, MYO6, NCBP1, SPINK2, MTARC2, GNG4, CYP7B1, PLAC1, TBX2, RGS20, GHRHR, SLC22A17,
ZNF711, DSP, MRPS18B, GLI2, SIPA1L1, FLOT1, IFT54, GZMA, C1QTNF1, CLDN17, COX6A1, CDC42BPB, NUBPL, CASKIN2, SLC26A4, CDK20, NOTCH3, CBY1, ATP9A, FMO2, DTX3, TANC2, SOWAHC, PJA1, FRS2,
GULP1, ZNF91, GAREM1, LZTFL1, TUBB2A, CCN2, GRM1, FGD6, GSTZ1, ZNF141, CCL16, RAB8B, ZNF768, MTCL1, EDDM3B, SLC9D1, TOMM34, GUCY1B1, CNN3, CAST, PRSS8, CYP26B1, BICD1, PLAT, LHFPL6,
NRSN2, AGK, CTDSPL, MYO1D, CKAP4, IFIT1, OBSL1, NAB1, IL15, DNAI2, TIMP3, PEF1, HOXD3, LMAN2L, ATP6V0E2, FRMD4A, WWC2, PHB1, ARID5B, TRPC1, PLS1, GPRC5B, OPTN, TEAD4, ABI2,
TCEAL9, NAP1L2, ABCG2, PERP, H3C6, NAV1, SLC2A8, ZCWPW1, SPINK1, BTBD8, PLCG1, MEOX2, PDZRN4, ISG20, MYO1C, SLC6A9, ALOX5, ZNF606, WDR33, TMEM134, ECE1, CDH1, SORBS1, RPP25, F5,
NBEA, NAV2, TSPAN5, DDAH1, MERTK, ADAMTS8, SPTBN5, SHTN1, RBBP5, CPA3, SLC38A6, GRAMD2B, E2F5, RAG2, SCRN1, TOGARAM1, AK1, RRAS2, SEMA7A, EXT1, ABCG4, ANO10, PRSS22, PARVA, PLEKHA1,
FLRT3, ELOVL2, LRP1, TMEM106B, HIBADH, PHF24, ADAMTSL3, CUBN, TARS2, NOVA1, SASH1, GCN1, HES1, RIC3, PSG5, PHKA1, GPR39, BAMBI, SPARC, NET1, STIP1, PAWR, GRK5, MORC1, DOCK9,
USP6NL, NANS, CKB, HEY1, NEUROD6, NCR2, PRKCH, PSMB2, SLC16A2, GLRA3, SARM1, KCNJ13, SMAD1, NXPE4, CCN1, CDK2AP1, LOC257152, RAC3, UAP1L1, H1-6, ROR2, PLPP1, KLF11, AGFG1, CDC50B,
NTF3, MNS1, SAMD4A, SYNGR3, CYP2C19, COL14A1, PSORS1C1, SCARF1, TDO2, TYRO3, GPX5, ENDOD1, JAM3, WASL, LRRN3, EHD3, TPBG, TIMP4, CAVIN1, PLA2G2A, CCL21, BCL2L1, LRRC1, ISOC1, HS1BP3,
TM4SF1, LCAT, SEPTIN10, OLAH, SAP30BP, KRT14, IQCK, CALCA, TMEM140, NFATC4, ID3, APOC3, ITGB5, ITGB1, GSDME, HRAS, ZNF544, DOK4, KLF1

Gene set: EoL-1-cell
Human eosinophilic leukaemia cell line. (BRENDA Tissue and Enzyme Source Ontology, BTO_0002405)
